Organism: Homo sapiens
Source: Harmonizome dataset ChEA Transcription Factor Binding Site Profiles
Set type: transcription factor binding site profile
Association: gene-transcription factor binding site profile associations from low-throughput or high-throughput transcription factor functional studies
Measurement: association by data aggregation

Genes (89):
- SIX6 (SIX homeobox 6)
- RHBDL3 (rhomboid like 3)
- ACE2 (angiotensin converting enzyme 2)
- NABP2 (nucleic acid binding protein 2)
- ITGAV (integrin subunit alpha V)
- EPAS1 (endothelial PAS domain protein 1)
- COL4A1 (collagen type IV alpha 1 chain)
- RTN1 (reticulon 1)
- NNMT (nicotinamide N-methyltransferase)
- TRIM2 (tripartite motif containing 2)
- NRXN2 (neurexin 2)
- PBK (PDZ binding kinase)
- PTGES (prostaglandin E synthase)
- OLFM1 (olfactomedin 1)
- TMEFF2 (transmembrane protein with EGF like and two follistatin like domains 2)
- COL5A1 (collagen type V alpha 1 chain)
- GASK1B (golgi associated kinase 1B)
- ARID5B (AT-rich interaction domain 5B)
- MAP3K7CL (MAP3K7 C-terminal like)
- EGR1 (early growth response 1)
- HTRA1 (HtrA serine peptidase 1)
- TM4SF1 (transmembrane 4 L six family member 1)
- CAV2 (caveolin 2)
- TENT5A (terminal nucleotidyltransferase 5A)
- PRSS23 (serine protease 23)
- FRMD6 (FERM domain containing 6)
- ISL1 (ISL LIM homeobox 1)
- SOX21 (SRY-box transcription factor 21)
- FGD3 (FYVE, RhoGEF and PH domain containing 3)
- HAPLN1 (hyaluronan and proteoglycan link protein 1)
- LAMP5 (lysosome associated membrane protein 5)
- ANKRD1 (ankyrin repeat domain 1)
- NPTX2 (neuronal pentraxin 2)
- SMARCD3 (SWI/SNF related BAF chromatin remodeling complex subunit D3)
- CRIP1 (cysteine rich protein 1)
- LDHD (lactate dehydrogenase D)
- IGFBP7 (insulin like growth factor binding protein 7)
- SLC35F1 (solute carrier family 35 member F1)
- PLOD2 (procollagen-lysine,2-oxoglutarate 5-dioxygenase 2)
- ERBB3 (erb-b2 receptor tyrosine kinase 3)
- PTMA (prothymosin alpha)
- RIPPLY3 (ripply transcriptional repressor 3)
- GNG4 (G protein subunit gamma 4)
- CA12 (carbonic anhydrase 12)
- KDELR3 (KDEL endoplasmic reticulum protein retention receptor 3)
- BST2 (bone marrow stromal cell antigen 2)
- CA14 (carbonic anhydrase 14)
- PPIC (peptidylprolyl isomerase C)
- KCTD12 (potassium channel tetramerization domain containing 12)
- NUP210 (nucleoporin 210)
- PCDH7 (protocadherin 7)
- ADGRA2 (adhesion G protein-coupled receptor A2)
- SPATA18 (spermatogenesis associated 18)
- E2F2 (E2F transcription factor 2)
- NTS (neurotensin)
- AZIN2 (antizyme inhibitor 2)
- FABP7 (fatty acid binding protein 7)
- IGFBP3 (insulin like growth factor binding protein 3)
- ZSWIM5 (zinc finger SWIM-type containing 5)
- MSMO1 (methylsterol monooxygenase 1)
- PLPP2 (phospholipid phosphatase 2)
- GDF6 (growth differentiation factor 6)
- COBLL1 (cordon-bleu WH2 repeat protein like 1)
- MYL4 (myosin light chain 4)
- HOXC6 (homeobox C6)
- INSIG1 (insulin induced gene 1)
- ITGA11 (integrin subunit alpha 11)
- FNDC1 (fibronectin type III domain containing 1)
- ARHGAP23 (Rho GTPase activating protein 23)
- KRT19 (keratin 19)
- SLN (sarcolipin)
- EFEMP1 (EGF-like fibulin extracellular matrix protein 1)
- MIX23 (mitochondrial matrix import factor 23)
- LUM (lumican)
- TCIM (transcriptional and immune response regulator)
- CDKN2B (cyclin dependent kinase inhibitor 2B)
- TRIM28 (tripartite motif containing 28)
- MXD4 (MAX dimerization protein 4)
- HEY1 (hes related family bHLH transcription factor with YRPW motif 1)
- ACKR2 (atypical chemokine receptor 2)
- CDKN1A (cyclin dependent kinase inhibitor 1A)
- UBE2L6 (ubiquitin conjugating enzyme E2 L6)
- CEMIP (cell migration inducing hyaluronidase 1)
- ANXA1 (annexin A1)
- ACTL8 (actin like 8)
- TNFRSF8 (TNF receptor superfamily member 8)
- BICD1 (BICD cargo adaptor 1)
- ORM2 (orosomucoid 2)
- IRX3 (iroquois homeobox 3)

Gene set: TRIM28-21343339-HEK293-HUMAN
Study: PMID:21343339
